# mitochondrial protein catabolic process

Organism: Xenopus laevis
Source: Gene Ontology annotations
Aspect: biological process
Evidence codes: IEA electronic annotation; ISS sequence or structural similarity

The chemical reactions and pathways resulting in the breakdown of a mitochondrial protein. This process is necessary to maintain the healthy state of mitochondria and is thought to occur via the induction of an intramitochondrial lysosome-like organelle that acts to eliminate the damaged oxidised mitochondrial proteins without destroying the mitochondrial structure.

Genes annotated directly (3):
- spata18a.L (spermatogenesis associated 18a L homeolog): acts upstream of or within, IEA
- spata18a.S (spermatogenesis associated 18a S homeolog): acts upstream of or within, IEA
- spata18b.S (spermatogenesis associated 18b S homeolog): acts upstream of or within, IEA; ISS

Identifier: GO:0035694
Synonyms: catabolism of mitochondrial protein; degradation of damaged mitochondrial protein
Parent terms: is a protein catabolic process; part of mitochondrion organization
